BL6076 (CCNE1)
Homo sapiens, Harmonizome dataset NURSA Protein Complexes

Set type: protein complex
Association: protein-protein complex associations by identification of protein in complex recovered using IP-MS
Measurement: protein complex by immuno-precipitation followed by mass spectrometry

Genes (251):
ACTG1, ACTG2, ACTL6A, ACTR5, AGAP3, ANLN, ANO2, API5, ARFGAP2, ARHGEF2, ATXN10, BLM, C4B, CCAR2, CCNE1, CCNE2, CCT2, CCT3, CCT4, CCT6A, CCT7, CCT8, CDK2, CDK3, CDKN1B,
CEP170, CEP44, CHD8, CKAP5, CLASP1, CLASP2, CLIP2, CNOT1, CNOT10, CNOT3, CNOT7, CNOT9, COPZ1, CSE1L, CTNND1, CUL4A, DAP, DDIT4, DDX17, DDX19A, DDX39A, DDX3X, DDX3Y, DDX46, DDX5,
DDX52, DIAPH3, DIDO1, DMAP1, DNAH2, DNAJA1, DNM2, DNM3, DSP, DYNC1H1, EEF1A1, EEF1A2, EEF1D, EEF1G, EIF4A1, EIF4A2, EIF4A3, ELF1, ELOB, ELOC, EP400, FUBP1, GABRG1, GAPDH, GATAD2A,
GATAD2B, GCN1, GIGYF2, GTF2I, GTF3C1, GTF3C3, GTF3C5, H2AC7, HCFC1, HCN1, HDAC1, HDAC2, HDLBP, HELLS, HLTF, HNRNPK, HNRNPL, HNRNPLL, HNRNPM, HNRNPU, HSP90AA1, HSP90AB1, HSPA1B, HSPA1L, HSPA2,
HSPA5, HSPA6, HSPA8, HSPB1, HSPD1, IPO5, IQGAP1, KHDRBS1, KIF23, KIF2C, KIFC1, KNSTRN, KPNB1, LAMA5, LMNA, LOC100130283, MAD1L1, MAP2K2, MAST3, MATR3, MED23, MED24, MKI67, MLH1, MOB1A,
MRE11, MRGBP, MSH2, MSH6, MTA2, MTOR, MYO5A, NACC1, NAT10, NBN, NCAPD3, NEDD1, NELFB, NELFCD, NONO, NPM1, NUMA1, NUP133, NUP155, OXSR1, P4HA1, PARP1, PBRM1, PCBP1, PCBP2,
PCBP3, PCMTD1, PDXDC1, PIAS1, PLIN3, POLDIP3, POLR1A, POLR1C, POLR1G, PRDX1, PRDX6, PTBP1, PUF60, PUM1, QKI, RACGAP1, RAD50, RANBP2, RANGAP1, RAVER1, RBBP4, RBBP5, RBBP7, RBM39, RFC1,
RFC2, RFC3, RFC4, RFC5, RFX5, RIF1, RPA1, RPA2, RPRD2, RRM2, RUVBL1, RUVBL2, RXRB, S100A9, SAMD1, SCAF8, SCML2, SEPTIN2, SEPTIN9, SETD1A, SFPQ, SH3GLB1, SH3GLB2, SIN3A, SKP1,
SMARCA4, SMARCA5, SMARCE1, SMC1A, SMC3, SMC4, SRRM2, SUB1, SUPT5H, TAF6, TANC1, TARDBP, TCOF1, TOP2A, TPX2, TRIM28, TRIP13, TRRAP, TTF2, TTK, TUBA1C, TUBA3E, TUBA4A, TUBB, TUBB2A,
TUBB4B, TUBB6, TUBB7P, TUBG2, TUBGCP2, TUBGCP3, TUBGCP4, U2AF1, UBA52, UBE2N, UBE2S, URB1, USO1, VIM, WAPL, WDR82, WDR91, WIZ, WRNIP1, XPO1, XRCC6, YWHAE, YWHAQ, YWHAZ, ZNF148,
ZNF395
